GO term: nicotinamide-nucleotide adenylyltransferase activity
Species: Xenopus tropicalis
Database: Gene Ontology annotations
Description: Catalysis of the reaction: beta-nicotinamide D-ribonucleotide + ATP + H+ = diphosphate + NAD+.
Identifier: GO:0000309
Synonyms: ATP:nicotinamide-nucleotide adenylyltransferase activity
Parent terms: is a adenylyltransferase activity
Aspect: molecular function
Evidence codes: IBA biological aspect of ancestor; IEA electronic annotation

Genes annotated directly (3):
- nmnat1 (nicotinamide nucleotide adenylyltransferase 1): enables, IEA
- nmnat2 (nicotinamide nucleotide adenylyltransferase 2): enables, IBA
- rbp1 (retinol binding protein 1): enables, IEA
